Organism: Mus musculus (genes given as human orthologs)
Source: Harmonizome dataset MPO Gene-Phenotype Associations
Set type: phenotype
Association: gene-phenotype associations from phenotyping studies of knockout mice
Measurement: association by various assays depending on phenotype

Genes (14):
- LOXL1 (lysyl oxidase like 1)
- DPT (dermatopontin)
- PSEN1 (presenilin 1)
- CACNA1S (calcium voltage-gated channel subunit alpha1 S)
- MMP14 (matrix metallopeptidase 14)
- LUM (lumican)
- FBLN5 (fibulin 5)
- TCF15 (transcription factor 15)
- HAP1 (huntingtin associated protein 1)
- DCN (decorin)
- HR (HR lysine demethylase and nuclear receptor corepressor)
- ATOX1 (antioxidant 1 copper chaperone)
- EFEMP1 (EGF-like fibulin extracellular matrix protein 1)
- PPIB (peptidylprolyl isomerase B)

Set: loose skin
A skin disease characterized by skin that is loose, hanging, wrinkled and lacking in elasticity; it can also affect connective tissue in other parts of the body, including the heart, blood vessels, joints, intestines and lungs. (Human Disease Ontology, DOID_3144)
Link: http://www.informatics.jax.org/searches/Phat.cgi?id=MP:0005421
